fatty acyl-CoA hydrolase activity
Drosophila melanogaster, Gene Ontology annotations

Catalysis of the reaction: a fatty acyl-CoA + H2O = a fatty acid + CoA + H+.

Identifier: GO:0047617
Synonyms: acyl-CoA thioesterase activity; acyl-CoA thiolesterase activity
Parent terms: is a acyl-CoA hydrolase activity
Child terms with annotated genes: long-chain fatty acyl-CoA hydrolase activity (3); very long-chain fatty acyl-CoA hydrolase activity (1); short-chain fatty acyl-CoA hydrolase activity (1)
Aspect: molecular function
Evidence codes: IBA biological aspect of ancestor; IEA electronic annotation; ISS sequence or structural similarity

Genes annotated directly (3):
- CG16985 (uncharacterized protein): enables, IEA; ISS; IBA
- CG16986 (uncharacterized protein): enables, IEA; ISS; IBA
- Ppt2 (Palmitoyl-protein Thioesterase 2): enables, ISS

Genes annotated directly: enables, IBA (4):
- CG13771 (uncharacterized protein)
- CG1635 (uncharacterized protein)
- CG1638 (uncharacterized protein)
- CG1774 (uncharacterized protein)

Further genes annotated to more specific terms (3):
Abcd3 Hibch iPLA2-VIA
